RNA ligase (ATP) activity
Candida albicans SC5314, Gene Ontology annotations

Catalysis of the reaction: ATP + (ribonucleotide)n-3'-hydroxyl + 5'-phospho-(ribonucleotide)m = (ribonucleotide)n+m + AMP + diphosphate.

Identifier: GO:0003972
Parent terms: is a RNA ligase activity
Aspect: molecular function
Evidence codes: IBA biological aspect of ancestor; IDA direct assay; IGI genetic interaction; IMP mutant phenotype

Genes annotated directly (1):
- LIG1 (tRNA ligase): enables, IMP PMID:29165709; IDA PMID:29165709; IGI with SGD:S000003623 PMID:8181747; IBA
